GO term: UDP-glucose 4-epimerase activity
Species: Escherichia coli K-12
Database: Gene Ontology annotations
Description: Catalysis of the reaction: UDP-glucose = UDP-galactose.
Identifier: GO:0003978
Parent terms: is a racemase and epimerase activity, acting on carbohydrates and derivatives
Aspect: molecular function
Evidence codes: IBA biological aspect of ancestor; IDA direct assay; IEA electronic annotation

Genes annotated directly (1):
- galE (UDP-glucose 4-epimerase): enables, IDA PMID:14235524; IEA; IBA
